Organism: Rattus norvegicus
Source: miEAA, miRWalk GO mature

microRNAs (3):
- rno-miR-132-3p
- rno-miR-212-3p
- rno-miR-335

microRNA set: GO0031235 intrinsic to internal side of plasma membrane
